NINJ1 (Homo sapiens): relations recorded in curated interaction databases

NINJ1 interacts with AQP6 (IntAct/BioGRID) [PMID 32296183]; CD200R1 (IntAct/BioGRID) [PMID 32296183]; CEACAM3 (IntAct/BioGRID) [PMID 32296183]; CREB3L1 (IntAct/BioGRID) [PMID 32296183]; CYB5R3 (IntAct/BioGRID) [PMID 32296183]; EBP (IntAct/BioGRID) [PMID 32296183]; ESR2 (BioGRID) [PMID 29509190]; FCGR1A (IntAct/BioGRID) [PMID 32296183]; FNDC9 (IntAct/BioGRID) [PMID 32296183]; GOLM1 (IntAct/BioGRID) [PMID 32296183]; GPX8 (IntAct/BioGRID) [PMID 32296183]; HIVEP1 (BioGRID) [PMID 21988832]; KRT40 (IntAct/BioGRID) [PMID 25416956]; LIME1 (IntAct/BioGRID) [PMID 32296183]; MUC1 (IntAct/BioGRID) [PMID 32296183]; PVR (IntAct/BioGRID) [PMID 32296183]; SGCB (IntAct/BioGRID) [PMID 32296183]; TIMMDC1 (IntAct/BioGRID) [PMID 32296183]; TLCD4 (IntAct/BioGRID) [PMID 32296183]; TMEM14B (IntAct/BioGRID) [PMID 32296183]; TMEM31 (BioGRID) [PMID 32296183].